# immunodeficiency 132A

Organism: Rattus norvegicus
Source: Rat Genome Database disease ontology annotations
Evidence codes: ISO sequence orthology

A primary immunodeficiency disease that is characterized by increased susceptibility to infection with certain pathogens and that has material basis in heterozygous dominant-negative mutation in the TRAF3 gene on chromosome 14q32.

Genes annotated directly (1):
- Traf3 (Tnf receptor-associated factor 3): ISO from OMIM; ISO from ClinVar PMID:17576681

Identifier: DOID:0061101
Synonyms: Herpes Simplex Encephalitis 3; IIAE5; IMD132A; TRAF3 HAPLOINSUFFICIENCY
Parent terms: is a autosomal dominant disease; is a primary immunodeficiency disease; is a Herpes Simplex Encephalitis
